Disease: von Willebrand's disease 2
Species: Caenorhabditis elegans
Database: Alliance of Genome Resources disease annotations
Description: A von Willebrand's disease characterized by qualitative but not quantitative abnormalities of the VWF protein that has material basis in mutation in the VWF gene which maps to chromosome 12p13.
Identifier: DOID:0060574
Synonyms: type IIA von Willebrand disease; Type IIB von Willebrand Disease; Type IIM von Willebrand Disease; Type IIN von Willebrand Disease; Type II von Willebrand Disease; Von Willebrand disease II
Parent terms: is a von Willebrand's disease
Evidence codes: IEA electronic annotation

Associated genes (1):
- pat-2 (Integrin alpha pat-2): implicated via orthology, IEA based on ITGA2B (Hsa)
